chemosensory behavior
Homo sapiens, Gene Ontology annotations

Behavior that is dependent upon the sensation of chemicals.

Identifier: GO:0007635
Synonyms: behavioral response to chemical stimulus; behavioural response to chemical stimulus; chemosensory behaviour
Parent terms: is a behavior; part of response to chemical
Child terms with annotated genes: olfactory behavior (4); behavioral response to chemical pain (2)
Aspect: biological process
Evidence codes: IEA electronic annotation; TAS traceable author statement

Genes annotated directly (5):
- OBP2B (odorant binding protein 2B): involved in, TAS PMID:10607840
- CASR (calcium sensing receptor): involved in, TAS PMID:7759551
- TRPV1 (transient receptor potential cation channel subfamily V member 1): involved in, TAS PMID:9349813
- TAS2R5 (taste 2 receptor member 5): involved in, TAS PMID:10761935
- SCN11A (sodium voltage-gated channel alpha subunit 11): involved in, IEA

Further genes annotated to more specific terms (5):
- ADAM11 (ADAM metallopeptidase domain 11)
- ADCY3 (adenylate cyclase 3)
- CFAP69 (cilia and flagella associated protein 69)
- SHANK1 (SH3 and multiple ankyrin repeat domains 1)
- WFS1 (wolframin ER transmembrane glycoprotein)
